Trip10
Mus musculus, miEAA, miRTarBase mature

microRNAs (2):
- mmu-miR-7b-5p
- mmu-miR-24-3p
